# cell integrity MAPK cascade

Organism: Candida albicans SC5314
Source: Gene Ontology annotations
Aspect: biological process
Evidence codes: IBA biological aspect of ancestor

A MAPK cascade that specifically ensures the maintenance and regulation of cellular structure in response to external signals, including plasma membrane stretching or cell wall alteration, to coordinate cellular responses such as growth, differentiation, and stress adaptation, thereby preserving cell integrity. Contains the  SLT2 (S.cerevisiae)/Pmk1 (S.pombe) MAP kinase or orthologs.

Genes annotated directly (1):
- MKK2 (mitogen-activated protein kinase kinase): involved in, IBA

Identifier: GO:0000196
Synonyms: cell integrity MAPK pathway
Parent terms: is a stress-activated MAPK cascade
